# unchar-1 iModulon

Organism: Sulfolobus acidocaldarius DSM 639
Source: iModulonDB, dataset modulome
Method: independent component analysis of an RNA expression compendium
Expression variance explained: 0.14%

Member genes:
- Saci_0480 (SACI_RS02320): hypothetical protein
- SACI_RS11535: integrase [Function unknown]
- SACI_RS11570: putative integrase [Function unknown]
- SACI_RS03460: hypothetical protein
- SACI_RS11590: hypothetical protein
- SACI_RS05455: hypothetical protein [Energy production and conversion]
- SACI_RS07300: integrase [Function unknown]
- SACI_RS08040: hypothetical protein
- Saci_1744 (SACI_RS08335): DUF3311 domain-containing protein
- SACI_RS11940: hypothetical protein
- SACI_RS11880: PIN domain nuclease
- Saci_2047 (SACI_RS09900): hypothetical protein

Function: Unknown Function
Category: Uncharacterized
